negative regulation of neuroinflammatory response
Macaca mulatta, Gene Ontology annotations

Any process that stops, prevents or reduces the frequency, rate or extent of neuroinflammatory response.

Identifier: GO:0150079
Parent terms: is a negative regulation of inflammatory response; is a regulation of neuroinflammatory response
Regulates: negatively regulates neuroinflammatory response
Child terms with annotated genes: negative regulation of astrocyte activation (3); negative regulation of microglial cell activation (6)
Aspect: biological process
Evidence codes: IBA biological aspect of ancestor; IEA electronic annotation

Genes annotated directly (5):
- CD200 (CD200 molecule): involved in, IBA
- IGF1 (insulin like growth factor 1): involved in, IEA
- NR1D1 (nuclear receptor subfamily 1 group D member 1): involved in, IEA
- TNFRSF1B (TNF receptor superfamily member 1B): involved in, IBA
- TREM2 (triggering receptor expressed on myeloid cells 2): involved in, IEA

Further genes annotated to more specific terms (5):
- CST7 (cystatin F)
- GRN (granulin precursor)
- LDLR (low density lipoprotein receptor)
- SYT11 (synaptotagmin 11)
- TAFA3 (TAFA chemokine like family member 3)
